Experiment (factor, PMID, method, cell type, species): DMRT1 23473982 CHIPSEQ TESTES MOUSE
Species: Mus musculus (genes given as human orthologs)
Database: ChEA3, literature ChIP-seq library
Content: genes bound by the factor in one published ChIP-seq study

Putative targets (1790):
AACS, AARS2, ABCA3, ABCB10, ABCC12, ABCD4, ABHD10, ABHD11, ABHD2, ABI1, ABI2, ABLIM1, ABRAXAS1, ABTB2, ACAA2, ACAD10, ACAP3, ACLY, ACOT11, ACSF2, ACTB, ACTG1, ACTN1, ACTR10, ACVR2B,
ADA, ADAM19, ADAM23, ADAM9, ADAMTS9, ADAMTSL1, ADAMTSL5, ADAP1, ADCY6, ADGRA2, ADGRE5, ADGRG1, ADH4, ADRB1, AFAP1L1, AFF3, AGAP1, AGAP2, AGFG1, AGO2, AGPAT3, AGTPBP1, AHDC1, AHNAK, AIP,
AIRE, AIRN, AJAP1, AJUBA, AK2, AK3, AK4, AKAP11, AKT2, ALDH1A3, ALDH1B1, ALDOA, ALG10B, ALG2, ANK1, ANK3, ANKFY1, ANKHD1, ANKRD10, ANKRD17, ANKRD55, ANKS1A, ANO6, ANP32E, ANXA4,
ANXA8, AP1B1, AP1G1, AP3B1, AP3D1, APBA1, APBB1, APLP1, APLP2, APOL6, APP, AQP6, ARAF, ARF3, ARHGAP10, ARHGAP26, ARHGAP32, ARHGAP35, ARHGAP5, ARHGEF10, ARHGEF10L, ARHGEF12, ARHGEF17, ARHGEF2, ARHGEF40,
ARHGEF5, ARID1B, ARID3A, ARID5B, ARL2, ARL8B, ARMC2, ARRB1, ARRDC1, ARRDC3, AS3MT, ASB10, ASB7, ASCC2, ASF1B, ASIC2, ASPG, ASPH, ASPHD2, ASRGL1, ASS1, ATAD2, ATAD5, ATF1, ATF2,
ATF7, ATG9A, ATIC, ATOH8, ATOX1, ATP11A, ATP11B, ATP1A1, ATP1B1, ATP5PB, ATP5PO, ATP6V0A4, ATP7A, ATP8B2, ATRNL1, ATXN1L, ATXN2, ATXN2L, ATXN7, ATXN7L3B, AUTS2, AXIN2, AXL, AZIN1, AZIN2,
B3GALT6, B4GALNT4, B4GALT1, BACH2, BARX2, BASP1, BAZ1A, BAZ2A, BAZ2B, BCAS3, BCAT2, BCKDHB, BCKDK, BCL2L13, BCL6, BCL7A, BCL7B, BCL7C, BDKRB2, BEAN1, BHLHE23, BHMT, BICRA, BIRC6, BLCAP,
BLOC1S6, BMP1, BNC2, BNIP3L, BPTF, BRAF, BRCA1, BRD1, BRD2, BRF1, BRI3, BRI3BP, BRIP1, BRPF3, BRSK2, BRWD1, BSN, BST1, BTAF1, BTBD17, BZW1, C2CD4C, C8G, CACNA1A, CACNA1C,
CACNA1G, CACNG7, CADM1, CADM2, CALCOCO2, CALM1, CALM2, CALM3, CALN1, CAMK1D, CAMTA1, CAND1, CAND2, CAPG, CAPZB, CARD11, CARHSP1, CARMIL3, CARTPT, CASD1, CASKIN2, CASP3, CBFA2T3, CBX5, CCDC106,
CCDC136, CCDC32, CCDC34, CCDC88A, CCDC88C, CCM2, CCND1, CCND3, CCNG2, CCNK, CCNL1, CCR9, CCT5, CD247, CD248, CD276, CD302, CD47, CD83, CDADC1, CDC25A, CDC37, CDC42EP1, CDC42SE2, CDH11,
CDH13, CDH15, CDH2, CDH23, CDH26, CDK12, CDK2, CDK2AP1, CDK2AP2, CEBPB, CEP152, CEP41, CEP70, CEP76, CEP85, CERS6, CFAP100, CFAP20, CGGBP1, CGN, CHAF1B, CHD3, CHD4, CHIC2, CHRNA1,
CHRNA7, CHST12, CHUK, CIAPIN1, CIC, CIRBP, CIT, CIZ1, CKB, CKS1B, CLASP2, CLCF1, CLCN2, CLDN12, CLDN23, CLEC16A, CLIC4, CLIC6, CLIP4, CLPB, CLTB, CLTC, CMTR1, CNEP1R1, CNIH3,
CNNM1, CNOT6, CNST, CNTN2, CNTNAP1, COCH, COL13A1, COL20A1, COL26A1, COL4A1, COL6A3, COPB2, COPS3, COPZ1, COQ10A, CORO1C, CORT, COX11, COX20, CPE, CPLX2, CPM, CPNE5, CPSF6, CPSF7,
CPT1C, CRABP1, CRADD, CREBBP, CREBZF, CRIP2, CRLF1, CRLF2, CRLF3, CROT, CRTAC1, CRTC1, CRYAA, CRYBB3, CSDE1, CSK, CSNK2B, CSPG4, CTDP1, CTNNB1, CTNNBIP1, CTTNBP2NL, CUEDC1, CUEDC2, CUL3,
CUL4B, CUL5, CUTA, CUX1, CUX2, CXCR2, CXXC5, CYCS, CYGB, CYS1, DAAM2, DAGLA, DAO, DAPK1, DAZAP2, DBN1, DCAF11, DCAF4, DCAF5, DCAF6, DCC, DCLRE1B, DCUN1D2, DCUN1D4, DDHD1,
DDHD2, DDIT3, DDIT4, DDX11, DDX42, DENND4B, DENR, DEPDC5, DEPTOR, DEUP1, DGKZ, DGUOK, DHCR7, DHDDS, DHX30, DHX35, DHX40, DLEU2, DLG3, DLG4, DLG5, DLGAP1, DLGAP2, DLX5, DMKN,
DMPK, DMRT1, DNAJA4, DNAJB4, DNAJC10, DNAJC14, DNAJC27, DNM1, DNMT3A, DNTTIP1, DNTTIP2, DOCK10, DOCK2, DOCK8, DOCK9, DPF3, DPM1, DPP6, DPYSL2, DPYSL5, DRAP1, DRC3, DRG1, DSCAM, DTNB,
DTX1, DTX3, DUS3L, DUSP4, DUSP6, DVL2, DYRK2, DZIP3, E2F3, ECE1, ECHDC2, ECSIT, EDN2, EED, EEF2K, EFNA3, EFNA5, EGR1, EHBP1, EHBP1L1, EIF1, EIF2A, EIF2S1, EIF3B, EIF3H,
EIF4A3, EIF4B, EIF4E3, EIF4ENIF1, EIF4G1, EIF4G3, EIF5, EIF5A, ELAVL3, ELF2, ELFN1, ELK3, ELK4, ELN, EMG1, EMILIN1, EML1, EML3, EMP2, ENAH, ENC1, ENO1, ENPP1, ENPP4, EP400,
EPAS1, EPC1, EPHA7, EPHB4, EPN2, EPS8, ERBB2, ERF, ERG, ERMP1, ERO1B, ESR1, ESRRB, ESRRG, ETV1, EVI5L, EXO5, EXOSC1, EXT1, EYA4, F11R, F2RL1, F8, FADS3, FAF2,
FAM120A, FAM135A, FAM170B, FAM171A1, FAM171A2, FAM174B, FAM184A, FAM53C, FAM76A, FAM78B, FARP1, FAT1, FBH1, FBN2, FBXL19, FBXL20, FBXL7, FBXO24, FBXO27, FBXO43, FBXO44, FBXO5, FBXO6, FCHSD2, FDFT1,
FEM1C, FFAR2, FGD4, FGFR2, FGFR3, FHL3, FHOD3, FIZ1, FKBP2, FKBP4, FLNA, FLNC, FLVCR1, FNDC3A, FNTB, FOXD2, FOXJ3, FOXK1, FOXN2, FOXO1, FOXO3, FOXP1, FOXP4, FREM1, FRG1,
FRMD5, FRMD6, FUBP1, FUBP3, FYN, FZD2, FZD6, G2E3, G3BP1, GAB2, GABARAP, GABPB1, GABPB2, GABRP, GADD45B, GADD45G, GADL1, GALNT2, GALR1, GAPDH, GAREM1, GART, GAS1, GAS2L3, GAS6,
GATA2, GATA3, GATA6, GATAD2A, GBP6, GCOM1, GDF10, GDI1, GDI2, GET4, GGACT, GGNBP1, GGNBP2, GGTA1P, GJA1, GK5, GLCE, GLI1, GMEB1, GMPR, GMPS, GNAI2, GNAL, GNAO1, GNAS,
GNB2, GNB4, GNPAT, GOLGA4, GOLGA7, GOLM1, GOLM2, GPAT3, GPATCH2, GPATCH8, GPBP1, GPC1, GPC6, GPD1L, GPN2, GPR108, GPR161, GPR3, GPRIN1, GRB7, GREB1L, GRIN2C, GRIP1, GRK6, GSC,
GSK3B, GSTA3, GSTZ1, GSX1, GTF2I, GTF3A, GTF3C1, GTPBP1, GUK1, GXYLT1, H2AZ2, H3-3B, H3C7, H6PD, HAUS6, HBEGF, HBS1L, HCFC1, HDAC4, HDAC7, HDGF, HDLBP, HEMK1, HERC1, HES1,
HEXIM2, HHAT, HHIPL1, HIF1A, HIF3A, HIVEP1, HK2, HLF, HLTF, HM13, HMBS, HMGA1, HMGA2, HMGB1, HMGXB4, HNRNPA2B1, HNRNPH1, HNRNPK, HNRNPL, HOGA1, HOXB13, HOXB9, HOXC9, HOXD3, HOXD4,
HOXD8, HP1BP3, HRCT1, HRH2, HS2ST1, HS6ST1, HS6ST3, HSD17B3, HSP90B1, HSPA12A, HSPA4, HSPB8, HSPBP1, HSPG2, HTRA3, HUNK, HUWE1, HVCN1, HYCC1, ICMT, ICOS, ICOSLG, ID1, ID4, IDH2,
IER5, IFFO2, IFI30, IFNAR2, IFNGR1, IFNGR2, IFT140, IFT57, IGDCC4, IGF1R, IGF2, IGF2-AS, IGF2BP1, IGF2BP2, IGF2R, IGFBP5, IGFBP7, IKZF4, IL3RA, INAFM1, ING3, INHBB, INO80D, INPP4A, INSR,
INSYN2B, INTU, IPO5, IPO8, IPPK, IQGAP2, IQSEC1, IQSEC3, IRAK3, IREB2, IRF2BP2, IRS1, IRS2, IRX2, ITGA3, ITGA5, ITGAE, ITGB5, ITIH5, ITSN2, IWS1, JADE1, JADE3, JAK1, JAK3,
JARID2, JMJD1C, JMY, JPX, JUNB, JUND, KAT6A, KAT6B, KCNH2, KCNIP2, KCNIP3, KCNJ4, KCNK12, KCNK2, KCNK3, KCTD3, KDM2B, KDM3B, KDM5B, KDM5C, KDM6B, KDM7A, KHDRBS2, KIF13A, KIF5C,
KIFC3, KIT, KLF13, KLF16, KLF3, KLF6, KLHDC7A, KLHL12, KLHL36, KMT2B, KMT5A, KMT5B, KPNB1, KRT18, KRT2, KRT84, KSR1, L3MBTL2, L3MBTL3, LAMP1, LAMTOR2, LANCL1, LANCL2, LARP4B, LARP7,
LATS2, LCP1, LDHA, LEF1, LENG8, LEPROTL1, LFNG, LGALS7, LGI2, LGR5, LLGL1, LMNTD1, LMO2, LMTK1, LONP2, LONRF1, LPCAT1, LPP, LRBA, LRCH1, LRIG3, LRP1, LRP6, LRRC42, LRRC49,
LRRC58, LRRC8C, LSM12, LSM14A, LSM2, LSP1, LTO1, LUC7L2, LY86, LY96, LYG2, LYPD6, LZTS2, MACROH2A1, MAD2L1, MAF1, MAFB, MAGED2, MAP2K2, MAP2K4, MAP3K1, MAP3K2, MAP3K7, MAP4K3, MAP4K4,
MAPK14, MAPK7, MAPKAP1, MAPRE1, MARK1, MARK2, MARVELD1, MATR3, MBTD1, MBTPS1, MCM9, MCPH1, MCRIP1, MCU, MDH2, ME1, MEAF6, MED12, MED21, MED27, MEF2D, MEIS1, MEIS2, MEMO1, MEPCE,
METTL22, MEX3A, MEX3C, MFAP4, MFHAS1, MFNG, MFSD2A, MGAT1, MGAT3, MGAT4A, MICU2, MID1, MIDN, MIER3, MIR17HG, MKI67, MLANA, MLLT6, MMS22L, MNT, MOB1A, MOB1B, MOB3B, MON1B, MON2,
MORF4L1, MORN1, MPC1, MPP2, MPPE1, MRE11, MRPL2, MRPL23, MRPS21, MRPS6, MSH3, MSI2, MSL1, MSL2, MSRB2, MSRB3, MTDH, MTF2, MTHFD1L, MTMR2, MTO1, MTR, MTUS1, MTUS2, MUC6,
MVK, MXD1, MXD4, MXRA7, MYADM, MYBPC2, MYEF2, MYH10, MYH14, MYH3, MYL10, MYL2, MYL6, MYO1E, MYPOP, MYSM1, MYT1, NAA25, NAA35, NAA38, NAA50, NAB1, NACAD, NACC2, NADK,
NAIF1, NAPA, NAT14, NBEA, NCAM1, NCAPD3, NCK1, NCKAP1, NCKAP5L, NCOA1, NCOA5, NCS1, NDE1, NDRG3, NDUFA2, NDUFA7, NDUFAF2, NEAT1, NECAB2, NECTIN1, NEDD4, NEDD4L, NEK3, NEK6, NEK7,
NENF, NETO1, NF1, NFAM1, NFATC2, NFATC4, NFE2L1, NFIA, NFIB, NFIC, NFKBIA, NHLRC2, NIBAN1, NIN, NINJ1, NISCH, NKAIN4, NKX3-2, NKX6-1, NLGN2, NLK, NME1, NMT1, NMT2, NMUR2,
NOL7, NOL9, NOS1, NOTCH2, NOVA2, NPAS2, NPAS3, NPEPL1, NPHP4, NPM1, NPM3, NPTN, NR1H2, NR1H4, NR2F2, NR3C1, NR4A1, NR4A2, NR5A2, NR6A1, NRG2, NRG4, NRP1, NSD1, NSRP1,
NSUN3, NT5M, NTF3, NTM, NTPCR, NTRK2, NUDT3, NUFIP1, NUMA1, NUMB, NUP205, NXN, OAS2, OGT, OLA1, OPA1, OPN4, OPTC, OS9, OSBP2, OSBPL3, OTOP2, OTULINL, OTX1, OXR1,
P2RX7, PACSIN2, PAG1, PALM2AKAP2, PALS1, PANK1, PANX2, PAPOLA, PARD6B, PARG, PARP1, PARP3, PARP8, PASK, PATZ1, PAWR, PAXBP1, PBX2, PCBD1, PCBP2, PCBP3, PCBP4, PCDH1, PCDH8, PCED1B,
PCGF1, PCMTD1, PCNX2, PCSK4, PCSK6, PDCD5, PDCD6IP, PDE10A, PDE11A, PDE4B, PDE6D, PDGFA, PDGFRA, PDGFRB, PDS5B, PDYN, PDZD8, PDZRN4, PER2, PEX6, PFKFB3, PFKP, PFN2, PGAM5, PGBD5,
PGRMC2, PHACTR4, PHF12, PHF3, PHF5A, PHIP, PHKA2, PHKB, PHLDB1, PHLDB2, PHLPP1, PHYH, PIAS1, PIAS2, PIGN, PIGQ, PIK3R1, PIKFYVE, PIP4K2B, PIP5K1A, PIP5K1B, PITPNB, PITPNC1, PJA1, PKD1L2,
PKP4, PLAC8, PLCG2, PLCL1, PLCL2, PLEKHG1, PLEKHG5, PLG, PLOD2, PLPP3, PLPP7, PLXNB1, PLXNB2, PLXNC1, PMAIP1, PMEPA1, PNLIPRP2, PNPLA1, PNPLA2, PNPLA6, POGZ, POLE2, POLR1C, POLR1D, POLR2A,
POMGNT1, POP7, POPDC2, POR, POU2F1, POU3F3, POU4F2, PPARA, PPARGC1B, PPFIA3, PPM1D, PPM1H, PPM1M, PPP1CA, PPP1CC, PPP1R11, PPP1R21, PPP2R5A, PPP2R5B, PPP2R5D, PPP3CA, PPP3R1, PPP4C, PPP5C, PPRC1,
PPT2, PRDM10, PRDM15, PRDM16, PRDM6, PRDM9, PRDX1, PRDX4, PREX1, PRICKLE1, PRKAB1, PRKACA, PRKACB, PRKAG2, PRKAR1B, PRKCE, PRKCZ, PRKDC, PRKN, PRMT1, PROK2, PROX1, PRP4K, PRPF40B, PRR12,
PRR16, PRRG2, PRRX2, PRTG, PSD, PSD3, PSEN2, PSKH1, PSMB10, PSMB2, PSMB6, PSMC4, PSMD14, PSMD5, PSMG3, PTBP1, PTCD2, PTEN, PTGES, PTGR1, PTH, PTK2B, PTK7, PTOV1, PTP4A2,
PTPDC1, PTPN1, PTPN11, PTPN12, PTPN2, PTPN23, PTPN4, PTPRF, PTPRG, PTPRN2, PTPRT, PUF60, PUM2, PURA, PWWP2A, PWWP2B, PXYLP1, PZP, QRICH1, QRSL1, RAB11FIP4, RAB11FIP5, RAB33B, RAB37, RAB3GAP2,
RAB5C, RAB7A, RABAC1, RABGAP1L, RACK1, RAD23B, RALGPS1, RALY, RAMAC, RAMP3, RANBP3, RAPGEF2, RAPGEF4, RAPGEF5, RARA, RASGRP2, RASL11A, RASSF3, RASSF7, RB1, RBBP6, RBFOX3, RBM26, RBM39, RBM43,
RBMS2, RBMS3, RBPJ, RBPMS, RCBTB2, RCHY1, RCL1, RCSD1, RD3, REEP3, REEP5, RELT, REM1, REV1, RFX5, RGS14, RGS3, RGS6, RGS9, RHBDD2, RHEBL1, RHOG, RICTOR, RIN1, RIN2,
RIN3, RIPK3, RIPPLY3, RMND1, RNASEK, RND3, RNF11, RNF111, RNF146, RNF215, RNF220, RNF32, RNF4, RNF43, RNF44, RNF5, RNF8, RNPC3, RNPS1, ROBO2, ROCK1, ROPN1L, ROR2, RORA, RPE,
RPH3A, RPIA, RPL10A, RPL12, RPL26, RPL7, RPL7A, RPL7L1, RPP21, RPS14, RPS19, RPS19BP1, RPS23, RPS3, RPS3A, RPS6KA1, RPS6KA2, RPS6KA4, RPS6KB1, RPS7, RRAD, RRAGC, RRBP1, RREB1, RRP15,
RRP7A, RSPH14, RSPO3, RSU1, RTKN, RTL6, RTN4RL1, RUNX1, RUNX3, RYK, S1PR2, SAE1, SALL1, SALL3, SAP18, SAP30, SAR1A, SATB1, SAXO6, SBNO1, SCAMP5, SCARF2, SCN2B, SDC3, SDC4,
SDK1, SDK2, SEC14L1, SEC16B, SEC23IP, SEC24C, SEC24D, SEC62, SEL1L3, SEMA3F, SEMA3G, SEMA4D, SEMA4G, SEMA5A, SEMA5B, SEMA6B, SENP1, SENP7, SEPHS1, SERHL, SERINC4, SESN1, SETD1A, SETD3, SETD4,
SFMBT1, SFXN1, SGCE, SH2B3, SH3PXD2A, SHC2, SHC4, SHISA6, SHROOM4, SIK1, SIM1, SIM2, SIPA1L1, SIPA1L2, SIRPA, SIRT1, SKAP1, SKI, SKIL, SLAIN2, SLC10A1, SLC13A4, SLC14A2, SLC16A10, SLC16A5,
SLC22A8, SLC23A3, SLC24A3, SLC25A11, SLC25A14, SLC25A24, SLC25A39, SLC25A4, SLC26A11, SLC2A5, SLC2A9, SLC30A9, SLC31A2, SLC35B4, SLC35F5, SLC37A3, SLC38A2, SLC38A4, SLC39A10, SLC39A3, SLC39A7, SLC43A2, SLC44A1, SLC46A3, SLC4A2,
SLC4A3, SLC4A4, SLC4A5, SLC5A3, SLC5A6, SLC66A2, SLC6A6, SLC8A1, SLC9A9, SLIT3, SMAD1, SMAD6, SMARCA4, SMARCAD1, SMC3, SMCHD1, SMNDC1, SMO, SMUG1, SMURF1, SMYD3, SNAP25, SNRNP70, SNX16, SOAT1,
SOBP, SOCS1, SOCS7, SORL1, SOS1, SOX4, SOX5, SOX6, SP1, SP2, SPACA6, SPAG9, SPATA18, SPDL1, SPECC1L, SPEF1, SPEN, SPESP1, SPIN1, SPIRE2, SPNS2, SPOCK1, SPRED1, SPSB3, SPTLC1,
SRBD1, SRC, SRCAP, SRCIN1, SRF, SRGAP3, SRM, SRPK1, SRRT, SRSF10, SRSF4, SSBP4, SSC4D, SSH1, SSH2, SSPN, SSTR3, ST18, ST3GAL5, ST6GAL1, ST6GALNAC3, ST8SIA1, STAG1, STAG2, STAMBP,
STARD13, STAT3, STBD1, STK11, STRAP, STRN, STX4, SUCLG1, SULF1, SULF2, SUMO2, SUPT20H, SUPT5H, SV2C, SVEP1, SYDE1, SYF2, SYNE2, SYNPO, SYVN1, TACC1, TACC2, TACSTD2, TAF5, TAFA3,
TAFA5, TANC1, TAOK1, TAOK2, TARDBP, TBATA, TBC1D31, TBR1, TBX3, TCF12, TCF19, TCF25, TCF3, TCF4, TCF7L2, TEAD1, TEAD3, TEF, TENM1, TENM4, TENT5A, TESC, TET1, TET2, TEX15,
TEX2, TEX264, TFPI, TGFBI, TGFBR1, TGFBR3, TGIF2, TGM2, THRA, THRB, THUMPD2, TICAM1, TIFAB, TIMM10B, TIMP2, TIPIN, TLCD2, TLE3, TLE4, TLE5, TLK1, TLK2, TM2D3, TM6SF2, TMBIM6,
TMCO1, TMEM108, TMEM117, TMEM119, TMEM132C, TMEM158, TMEM182, TMEM185B, TMEM209, TMEM51, TMEM59, TMEM62, TMEM68, TMEM69, TMEM80, TMEM98, TMOD1, TMPO, TMPRSS2, TMSB10, TMUB2, TMX1, TNFSF11, TNFSF12, TNFSF4,
TNIK, TNK2, TNNI1, TNNT3, TNRC18, TNRC6A, TNRC6B, TNS1, TNS3, TOB1, TOB2, TOMM20, TOP1, TPCN1, TPH2, TPT1, TRAF1, TRAF3IP2, TRAK1, TRIB1, TRIB2, TRIM28, TRIM29, TRIM59, TRIM8,
TRIO, TRIP12, TRIP4, TRMT112, TRNAU1AP, TRPC7, TRPM3, TRUB1, TSC22D1, TSEN34, TSHZ1, TSHZ2, TSHZ3, TSLIG3A, TSN, TSPAN13, TSPAN17, TSPAN4, TSPYL1, TSPYL2, TTC13, TTC14, TTC21A, TTC28, TTC7A,
TTC7B, TTLL4, TULP4, TUT7, TWF1, TWIST2, TXNDC15, TXNL1, UBA7, UBALD2, UBAP2L, UBC, UBE2B, UBE2D1, UBE2D2, UBE2D3, UBE2E3, UBE2H, UBE2I, UBE2Q1, UBE2R2, UBE2V1, UBOX5, UBR2, UBR3,
UGGT2, UHRF2, ULK2, ULK4, UPB1, UPF3A, USF2, USP12, USP29, USP31, USP4, USP53, UTP3, UTP6, UTRN, UVRAG, UXS1, VAC14, VAPA, VAV2, VDAC3, VPS26A, VPS37B, VPS4B, VPS54,
VRK1, VTI1A, VWF, WARS1, WASF2, WBP2, WDFY3, WDR26, WDR46, WDR6, WDR73, WFDC2, WFS1, WIF1, WIZ, WNT10A, WNT4, WNT5A, WNT5B, WNT7B, WRNIP1, WSB2, WSCD1, WTIP, WWC2,
WWTR1, XK, XPO1, YAP1, YOD1, YWHAB, YWHAE, YWHAZ, YY1, ZBED4, ZBTB14, ZBTB2, ZBTB20, ZBTB4, ZBTB40, ZBTB7B, ZC3H12A, ZC3H7B, ZC3HC1, ZCCHC13, ZCCHC2, ZDHHC17, ZDHHC2, ZEB2, ZFAT,
ZFP36L1, ZFP91, ZFPM2, ZFR, ZFTRAF1, ZFYVE21, ZHX2, ZKSCAN2, ZMYM3, ZNF112, ZNHIT1, ZNRF2, ZSCAN2, ZXDA, ZZZ3
